Gene set: Spongiform encephalopathy
Species: Homo sapiens
Database: Enrichr library Rare Diseases AutoRIF ARCHS4 Predictions
Set type: genes associated with a disease
Resource: https://amp.pharm.mssm.edu/geneshot/

Genes (200):
ABCD1, ABHD12, ABR, ACP2, ACP5, ACSL1, ADORA2A, AMPD3, ANAPC2, AP1B1, AP5B1, AP5Z1, APH1A, APOBR, ARAP1, ARHGEF10L, ARHGEF11, ARHGEF2, ARL8A, ARRB2, ATP6V0C, ATP6V1B2, ATXN7L3, B4GALT5, BCL3,
C1QA, C1QC, C3AR1, C5AR1, CAPG, CCR1, CCR5, CCRL2, CD14, CD163, CD4, CD68, CEBPB, CH507-9B2.1, CHMP4B, CHST11, CLCN7, CMKLR1, CREG1, CSF1R, CTSB, CTSD, CTSL, CTSS, CTSZ,
CYBB, CYP27A1, DENND5A, DNAJC5, DOT1L, DPP7, EFHD2, EHBP1L1, EHD1, ELF4, ELL, EMILIN2, FCGRT, FOLR2, FTH1, FTL, FUCA1, GAA, GAK, GAS7, GM2A, GNAI2, GNB2, GPR84, GRAMD1A,
GRB2, GRINA, GRN, HCK, HK3, ICAM1, IER3, IFI30, IFNGR2, IGF2R, IL10RA, IL1RN, IRF5, ISY1-RAB43, ITGAX, KCNAB2, KIAA0930, KLF16, LAMP1, LAPTM5, LGALS9, LGMN, LHFPL2, LILRB2, LILRB3,
LILRB4, MAFG, MAN2B1, MAPKAPK2, METRNL, MGAT1, MINK1, MMP19, MMP9, MOB3C, MSC, MYO9B, NCF2, NFKB1, NFKB2, NFKBIE, NINJ1, NPL, NUCB1, OGFR, OGFRL1, OSCAR, PACSIN2, PFKFB3, PIK3AP1,
PIK3R5, PILRA, PIM3, PLAUR, PLD3, PLEKHM2, PLEKHO1, PLEKHO2, PNPLA6, PPIF, PPP1R18, PPP1R9B, PPP3R1, PPP6R1, PRKCD, PSAP, PTPN1, RAB35, RAB5C, RAB7B, RAPGEF1, RASSF4, RELB, RNASE1, RNF19B,
RXRA, SBNO2, SDF4, SEMA6B, SH3BP1, SIGLEC1, SIGLEC9, SIRPA, SLC15A3, SLC2A6, SLC43A2, SPHK1, SPI1, SQOR, SRC, STAB1, STK40, STX11, TAOK2, TCIRG1, TFE3, THEMIS2, TICAM1, TLR2, TLR4,
TLR8, TMEM127, TNFAIP2, TNFRSF14, TNFRSF1B, TNIP1, TOM1, TPCN1, TPP1, TRAF1, TRIM25, TRPM2, TYMP, TYROBP, UNC93B1, UPF1, USF2, USP12, VAC14, VASP, VSIG4, WBP2, WDR81, ZC3H12A, ZNF710
